Organism: Homo sapiens
Source: Harmonizome dataset PFOCR Pathway Figure Associations 2024
Set type: pathway
Association: protein-pathway associations extracted from figures in published literature
Measurement: association by literature curation

Genes (9):
IRF5, IRF7, PDC, TLR7, TLR8, TLR9, TNFAIP3, TNIP1, TRAF6

Gene list: PMC2896914__F2
Multiple genes involved in interferon production and regulation are associated with risk for lupus (Pathway Figure Optical Character Recognition, )
Study: PMC2896914
Link: https://pfocr.wikipathways.org/figures/PMC2896914__F2.html
